Relations of Homo sapiens PLA2G3 in curated interaction databases, through Pathway Commons

PLA2G3 interacts with BTG3 (IntAct) [PMID 35914814]; PCSK1N (BioGRID) [PMID 33961781]; PVR (IntAct/BioGRID) [PMID 21988832]; TGFB1I1 (IntAct/BioGRID) [PMID 21988832].